MEVASTATIN
Homo sapiens, Harmonizome dataset DGIdb Drug Targets 2026

A carboxylic ester that is pravastatin that is lacking the allylic hydroxy group and in which the lactone moiety has been hydrolysed to the corresponding delta-hydroxy-carboxylic acid. A hydroxymethylglutaryl-CoA reductase inhibitor (statin) isolated from Penicillium citrinum and from Penicillium brevicompactum, its clinical use as a lipid-regulating drug ceased following reports of toxicity in animals. (Chemical Entities of Biological Interest Ontology, CHEBI_34848)

Link: https://dgidb.org/results?searchType=drug&searchTerms=MEVASTATIN
Set type: drug
Association: protein-drug associations by data aggregation and curation
Measurement: association by data aggregation

Genes (4):
HMGCR NPSR1 IDH1 AR
